GO term: dendritic transport of mitochondrion
Species: Mus musculus
Database: Gene Ontology annotations
Description: The directed movement of mitochondria along microtubules in nerve cell dendrites.
Identifier: GO:0098939
Parent terms: is a mitochondrion transport along microtubule; is a dendritic transport
Aspect: biological process
Evidence codes: IEA electronic annotation; ISO sequence orthology

Genes annotated directly (2):
- Trak2 (trafficking protein, kinesin binding 2): involved in, ISO
- Wasf1 (WASP family, member 1): involved in, ISO; IEA
